# SF126

Organism: Homo sapiens
Source: Harmonizome dataset CCLE Cell Line Gene Expression Profiles
Set type: cell line
Association: gene-cell line associations by differential expression of gene across cell lines
Measurement: gene expression by microarray

High expression (78):
APOBEC3D, TAS2R39, GPR101, SSX3, GLT8D2, UCMA, TAS2R3, CTRC, PPP4R3C, ASB17, MFAP4, CST11, PASD1, RAD1, DIO2, CLDN17, C16orf82, PEX14, PCDHGA10, DCBLD1, NPVF, PSG9, SUN3, C22orf23, TEX26-AS1,
DRD5, TCP11L1, C5orf34, OR51B6, CCDC71L, PDE5A, PCDHGB7, MAP3K20, LGALS13, HMGB4, DDX4, OR2M4, LOC100652931, LRRC17, CDH12, KRT81, POM121L12, DROSHA, ANO7, ST20-AS1, C2CD3, KRT76, ADORA2A-AS1, LOC100506827, COPS4,
COLEC12, HIC1, LHX8, LINC01551, FKSG29, ANXA2P2, SLC12A8, LAPTM4A, ICE1, LOC100126784, MS4A15, FBXL7, LOC541472, LOC100129476, CALHM5, TMPRSS15, SRR, RSRC1, HDX, CDH10, TIMP4, IL19, CDKN2A-AS1, TMEM72-AS1, CPA4,
VAT1L, PSG2, LRCH2

Low expression (133):
SUPT20H, ERMP1, VPS72, UBE2Q1, CDADC1, SETDB1, DENND4B, FNDC3A, KPNA3, RCBTB1, POGZ, PGAP2, LARP4B, KLF16, ADAR, LIN28B, VPS36, P2RY14, ARGLU1, ATR, TRMT10C, ZNF276, SETDB2, RPRD2, PBDC1,
TRIM63, ZNF696, OTUD3, LENG8, HTRA3, RB1, LTAP1, MYO1H, GATAD2B, CAB39L, GMIP, RC3H1, CDC42SE1, REXO1, GPIHBP1, ESRRA, AFDN-DT, RCCD1, SLC22A13, RBM8A, CHD1L, SND1-IT1, CERS2, GCN1, ENOSF1,
JTB, TARS2, UBAP2L, LRPPRC, TOMM70, PRPF3, XKR4, PGAM2, MAGEB18, SLX4IP, ALX1, SPTBN2, C21orf91, BNIPL, PHF11, EPOP, PCF11, LRRIQ3, PEX11B, KDR, H2BC21, CLEC2L, ZNF33A, NFKBID, NET1,
ZMYM2, ZC3H3, ABRA, PCNP, NPHS1, WDR37, INTS3, DSCAM-AS1, RAB42, CACNA2D2, NELFB, ASB11, HTR2A, CUL4A, EXOC3L4, MRPL15, TCF24, LOC100505664, FCER2, CSNK1D, ANKRD17, SLC35F4, SNX27, FDXR, ADAM2,
KANK4, ADRB3, SUGP1, SH3YL1, TRAV17, KCTD19, SRSF6, CNFN, UPF2, GOLPH3L, CERS6, COLEC10, YJEFN3, PIM2, CNGA1, PPP6R1, DCAF8, BAZ2A, SLC46A2, RBM39, MELTF, CCDC81, MARS2, LOC100130987, ZDHHC21,
UTP14C, ABCD2, ANKRD10, LINC00342, MDM4, GTPBP4, ABCB4, LOC145837
